Organism: Homo sapiens
Source: miEAA, MNDR precursor

microRNAs (412):
hsa-let-7b, hsa-let-7c, hsa-let-7d, hsa-let-7e, hsa-let-7g, hsa-let-7i, hsa-mir-100, hsa-mir-106a, hsa-mir-106b, hsa-mir-107, hsa-mir-10a, hsa-mir-10b, hsa-mir-1179, hsa-mir-1180, hsa-mir-1181, hsa-mir-1183, hsa-mir-1202, hsa-mir-1207, hsa-mir-122, hsa-mir-1224, hsa-mir-1227, hsa-mir-1228, hsa-mir-1229, hsa-mir-1231, hsa-mir-1234,
hsa-mir-1236, hsa-mir-1245a, hsa-mir-1245b, hsa-mir-1246, hsa-mir-1247, hsa-mir-1249, hsa-mir-1256, hsa-mir-1258, hsa-mir-125a, hsa-mir-126, hsa-mir-1260a, hsa-mir-1266, hsa-mir-127, hsa-mir-1271, hsa-mir-1273c, hsa-mir-1275, hsa-mir-1286, hsa-mir-1287, hsa-mir-1290, hsa-mir-1293, hsa-mir-1296, hsa-mir-1297, hsa-mir-1299, hsa-mir-1301, hsa-mir-1303,
hsa-mir-1305, hsa-mir-130a, hsa-mir-130b, hsa-mir-132, hsa-mir-1322, hsa-mir-1323, hsa-mir-133b, hsa-mir-134, hsa-mir-135b, hsa-mir-136, hsa-mir-139, hsa-mir-140, hsa-mir-141, hsa-mir-142, hsa-mir-143, hsa-mir-144, hsa-mir-145, hsa-mir-1469, hsa-mir-146a, hsa-mir-146b, hsa-mir-1471, hsa-mir-147a, hsa-mir-147b, hsa-mir-148a, hsa-mir-148b,
hsa-mir-149, hsa-mir-150, hsa-mir-151a, hsa-mir-151b, hsa-mir-152, hsa-mir-154, hsa-mir-155, hsa-mir-15a, hsa-mir-15b, hsa-mir-17, hsa-mir-181c, hsa-mir-181d, hsa-mir-182, hsa-mir-1827, hsa-mir-183, hsa-mir-185, hsa-mir-186, hsa-mir-187, hsa-mir-188, hsa-mir-18a, hsa-mir-18b, hsa-mir-1909, hsa-mir-190a, hsa-mir-190b, hsa-mir-191,
hsa-mir-1915, hsa-mir-192, hsa-mir-193a, hsa-mir-193b, hsa-mir-195, hsa-mir-196b, hsa-mir-197, hsa-mir-198, hsa-mir-199b, hsa-mir-19a, hsa-mir-200a, hsa-mir-200b, hsa-mir-200c, hsa-mir-202, hsa-mir-204, hsa-mir-205, hsa-mir-208a, hsa-mir-208b, hsa-mir-20a, hsa-mir-20b, hsa-mir-21, hsa-mir-210, hsa-mir-211, hsa-mir-2110, hsa-mir-212,
hsa-mir-214, hsa-mir-215, hsa-mir-216a, hsa-mir-216b, hsa-mir-217, hsa-mir-22, hsa-mir-221, hsa-mir-222, hsa-mir-223, hsa-mir-224, hsa-mir-2355, hsa-mir-23a, hsa-mir-23b, hsa-mir-25, hsa-mir-26b, hsa-mir-27a, hsa-mir-27b, hsa-mir-28, hsa-mir-2861, hsa-mir-296, hsa-mir-297, hsa-mir-298, hsa-mir-299, hsa-mir-29a, hsa-mir-29c,
hsa-mir-300, hsa-mir-301a, hsa-mir-301b, hsa-mir-302a, hsa-mir-302b, hsa-mir-302c, hsa-mir-302d, hsa-mir-302e, hsa-mir-302f, hsa-mir-30a, hsa-mir-30b, hsa-mir-30d, hsa-mir-30e, hsa-mir-31, hsa-mir-3148, hsa-mir-3151, hsa-mir-3163, hsa-mir-3186, hsa-mir-3196, hsa-mir-32, hsa-mir-320a, hsa-mir-320e, hsa-mir-323a, hsa-mir-323b, hsa-mir-324,
hsa-mir-325, hsa-mir-326, hsa-mir-328, hsa-mir-330, hsa-mir-331, hsa-mir-335, hsa-mir-337, hsa-mir-338, hsa-mir-339, hsa-mir-33a, hsa-mir-33b, hsa-mir-340, hsa-mir-342, hsa-mir-345, hsa-mir-346, hsa-mir-34a, hsa-mir-34b, hsa-mir-34c, hsa-mir-361, hsa-mir-362, hsa-mir-363, hsa-mir-365a, hsa-mir-365b, hsa-mir-367, hsa-mir-369,
hsa-mir-370, hsa-mir-371a, hsa-mir-372, hsa-mir-373, hsa-mir-374a, hsa-mir-374b, hsa-mir-375, hsa-mir-376b, hsa-mir-376c, hsa-mir-377, hsa-mir-378a, hsa-mir-378b, hsa-mir-378c, hsa-mir-378e, hsa-mir-378f, hsa-mir-378g, hsa-mir-378h, hsa-mir-378i, hsa-mir-379, hsa-mir-381, hsa-mir-382, hsa-mir-383, hsa-mir-384, hsa-mir-3940, hsa-mir-409,
hsa-mir-410, hsa-mir-411, hsa-mir-421, hsa-mir-422a, hsa-mir-423, hsa-mir-424, hsa-mir-425, hsa-mir-4257, hsa-mir-429, hsa-mir-4306, hsa-mir-431, hsa-mir-432, hsa-mir-433, hsa-mir-448, hsa-mir-449a, hsa-mir-449b, hsa-mir-449c, hsa-mir-450b, hsa-mir-451a, hsa-mir-451b, hsa-mir-452, hsa-mir-454, hsa-mir-455, hsa-mir-483, hsa-mir-484,
hsa-mir-485, hsa-mir-487a, hsa-mir-487b, hsa-mir-488, hsa-mir-489, hsa-mir-490, hsa-mir-491, hsa-mir-492, hsa-mir-493, hsa-mir-494, hsa-mir-495, hsa-mir-497, hsa-mir-498, hsa-mir-499a, hsa-mir-499b, hsa-mir-500a, hsa-mir-500b, hsa-mir-501, hsa-mir-502, hsa-mir-503, hsa-mir-504, hsa-mir-505, hsa-mir-506, hsa-mir-507, hsa-mir-508,
hsa-mir-510, hsa-mir-511, hsa-mir-513b, hsa-mir-513c, hsa-mir-517a, hsa-mir-517c, hsa-mir-518b, hsa-mir-518c, hsa-mir-518e, hsa-mir-518f, hsa-mir-519b, hsa-mir-519c, hsa-mir-519d, hsa-mir-519e, hsa-mir-520a, hsa-mir-520b, hsa-mir-520c, hsa-mir-520d, hsa-mir-520e, hsa-mir-520f, hsa-mir-520g, hsa-mir-520h, hsa-mir-522, hsa-mir-523, hsa-mir-524,
hsa-mir-525, hsa-mir-526b, hsa-mir-527, hsa-mir-532, hsa-mir-539, hsa-mir-542, hsa-mir-544a, hsa-mir-544b, hsa-mir-545, hsa-mir-548b, hsa-mir-548c, hsa-mir-551a, hsa-mir-552, hsa-mir-557, hsa-mir-561, hsa-mir-564, hsa-mir-567, hsa-mir-569, hsa-mir-570, hsa-mir-571, hsa-mir-572, hsa-mir-574, hsa-mir-575, hsa-mir-577, hsa-mir-582,
hsa-mir-583, hsa-mir-584, hsa-mir-589, hsa-mir-590, hsa-mir-591, hsa-mir-592, hsa-mir-593, hsa-mir-595, hsa-mir-596, hsa-mir-598, hsa-mir-599, hsa-mir-600, hsa-mir-601, hsa-mir-602, hsa-mir-603, hsa-mir-605, hsa-mir-608, hsa-mir-610, hsa-mir-611, hsa-mir-612, hsa-mir-614, hsa-mir-615, hsa-mir-616, hsa-mir-617, hsa-mir-619,
hsa-mir-621, hsa-mir-622, hsa-mir-624, hsa-mir-625, hsa-mir-627, hsa-mir-628, hsa-mir-629, hsa-mir-630, hsa-mir-632, hsa-mir-633, hsa-mir-635, hsa-mir-636, hsa-mir-637, hsa-mir-638, hsa-mir-640, hsa-mir-641, hsa-mir-642a, hsa-mir-642b, hsa-mir-646, hsa-mir-647, hsa-mir-648, hsa-mir-650, hsa-mir-652, hsa-mir-654, hsa-mir-655,
hsa-mir-657, hsa-mir-658, hsa-mir-659, hsa-mir-660, hsa-mir-661, hsa-mir-662, hsa-mir-663a, hsa-mir-663b, hsa-mir-668, hsa-mir-671, hsa-mir-675, hsa-mir-708, hsa-mir-711, hsa-mir-718, hsa-mir-744, hsa-mir-758, hsa-mir-760, hsa-mir-765, hsa-mir-766, hsa-mir-767, hsa-mir-769, hsa-mir-873, hsa-mir-874, hsa-mir-885, hsa-mir-922,
hsa-mir-92b, hsa-mir-93, hsa-mir-933, hsa-mir-935, hsa-mir-938, hsa-mir-942, hsa-mir-944, hsa-mir-95, hsa-mir-96, hsa-mir-98, hsa-mir-99a, hsa-mir-99b

microRNA set: Diabetes complications
